Embryonic hypothalamus cells, Hypothalamus
Mus musculus, singleCellBase

Papers: An iterative clustering method for single-cell RNA sequencing data
Tissue: Hypothalamus

Markers, PMID 31469823 (12):
Coxfa4l2, Fabp7, Plac8, Malat1, Ptprz1, Hba-a1, S100a1, Gap43, Zbtb20, Igfbp7, Rgs5, Cldn5
